Organism: Schizosaccharomyces pombe
Source: Gene Ontology annotations
Aspect: biological process
Evidence codes: IBA biological aspect of ancestor

Genes annotated directly (1):
- bdp1 (transcription factor TFIIIB complex subunit Bdp1): involved in, IBA

GO term: positive regulation of transcription by RNA polymerase III
Any process that activates or increases the frequency, rate or extent of transcription mediated by RNA polymerase III.
Identifier: GO:0045945
Synonyms: positive regulation of transcription from Pol III promoter; positive regulation of transcription from RNA polymerase III promoter; up regulation of transcription from RNA polymerase III promoter; up-regulation of transcription from RNA polymerase III promoter; upregulation of transcription from RNA polymerase III promoter
Parent terms: is a regulation of transcription by RNA polymerase III; is a positive regulation of DNA-templated transcription
Regulates: positively regulates transcription by RNA polymerase III
